Organism: Homo sapiens
Source: Harmonizome dataset Klijn et al., Nat. Biotechnol., 2015 Cell Line Gene Expression Profiles
Set type: cell line
Association: gene-cell line associations by differential expression of gene across cell lines
Measurement: gene expression by RNA-seq

High expression (755):
PPP2R1A, MARK4, RDH13, IL23A, CLASRP, GEMIN7, MAP3K10, CEACAM19, IRF2BP1, ASXL1, LENG1, GRIN2D, PVR, GRWD1, ZNF480, IL11, ZSWIM9, BLOC1S3, KCNJ14, MYPOP, NAA25, BOP1, MRM3, PPM1N, FLNC,
RND1, CNOT3, PRPF31, TM9SF4, TFPT, SNRPD2, NUDT19, PPP1R37, DCTD, SYMPK, PPP1R16A, SBNO2, POFUT1, ZSCAN12P1, KDELR1, BEND3, RUVBL2, TNK1, GEMIN4, KLC3, KIF3B, DNAH5, PDRG1, TIMM22, RECQL4,
AKT2, TUBA1C, PAF1, SUPT5H, HMGN2P46, CLDN12, SAMD4B, TMEM33, ING2, ZC3H12A, PDCD5, PGM2L1, PSMC4, BCL3, DMWD, TIMM50, TRAFD1, SRD5A3, SETD7, LOC389247, BPGM, SPINT2, TOMM40, LOC100379224, ZNF808,
DNAH2, MATCAP2, ZNF766, ARFIP1, TFPI, ZNF707, GLOD4, ATAD3B, CD2AP, ZNF114, SNRNP70, ERO1A, PPP6R1, LRFN1, PRPF8, DPY19L4, RELB, IFRD1, OVCA2, PUSL1, BAX, PTK2, ZNF224, RILP, ABR,
MRPS12, TMEM51-AS1, YIF1B, ZC3H3, CXCL16, MED29, ANKRD27, CLPTM1, RPL18, CTNS, CCDC126, PSMD8, HSF1, RABGGTA, MEPCE, LMTK3, FLJ23867, TMEM267, FBXO46, RBM19, DHDH, ZNF780A, JPH3, DDX23, DNAJB6,
TMEM192, NAF1, PLEKHF1, NOCT, CARNMT1, ATL2, SIRT2, DPH1, POLR1G, TAF13, TPCN1, ADCY4, TMEM70, CRK, UBE2W, CPSF1, LINC00342, DDX54, MIR1825, ZNF610, TMEM182, TMEM51, TMEM11, CPTP, FBXO28,
SBDSP1, AFAP1-AS1, ELOC, C5orf34, ZMYND15, PLEKHN1, TVP23B, NAMPT, SNPH, SLC37A3, CCM2, ZNF780B, ZFP41, ACKR2, PLA2G4C, ZNF614, FBL, FAM174A, BCAT2, ABCA12, MROH1, P2RX5-TAX1BP3, TIGD5, TTLL11, DVL1,
PAK4, AURKAIP1, NFKBIB, MTERF3, FOSL2, AZIN1, KCNK6, AGO2, TRAPPC14, RPS16, CD274, RBM28, ALKBH5, MIR641, PYCR3, TMEM184C, PIP4K2C, PAIP1, ERCC2, EEF1D, PITPNA-AS1, SCRIB, ATP2A2, MTFR1, POP7,
URGCP, MAP3K9, RBMS2, FUT8, CLOCK, SMYD4, MYL6B, ZNF696, RPH3AL, CFAP73, QPCTL, MIR937, RC3H1, TRAF3, NFKBIZ, SLC52A2, SAT1, SCARF1, EFR3A, EPN2, QSOX1, RNF32, CAB39, PGM2, SPCS3,
EMC6, GYS1, ACTG1, OPA3, MAF1, RITA1, TAX1BP3, EIF5A, M1AP, LMBR1L, ACP7, MIEF2, MET, RAD54B, FUT2, OSMR, SPHK2, IGDCC4, SLC4A2, DNAJC14, TMEM65, KLHL5, SMG6, MIR939, TRAPPC11,
TNIP2, NABP1, FUT8-AS1, RWDD4, ZHX1-C8orf76, NSUN2, TNFRSF25, PTAFR, TNIP1, TRIO, ZNF616, LRRC14, NECTIN2, PUF60, MRPL14, NDUFB2-AS1, PTPN11, ATXN2, PERM1, UBAP1, UBE2J2, TAF2, ADCK5, CLUH, ZNF296,
SHPK, SLC25A32, MTDH, OAT, CYTH2, UBE3C, METTL1, OTUD4, FAM91A1, SLC49A3, SOCS3, ANLN, COXFA4L3, CAPN10, CLVS1, PLAUR, CPM, ARHGAP10, ATG4A, ANKRD36C, SEC24A, BTBD7, SELENOM, PITRM1-AS1, OTUB2,
GCNT2, TMEM245, MPV17L2, LRWD1, ACSL1, P4HA2, HSPBP1, STRN3, LMBR1, LIG1, FBXO32, FNDC3B, AGFG2, B3GALT6, MAP2K3, C8orf82, ARAP2, RN7SL2, NDUFB2, WWC2, VWA1, FTL, ANXA1, ZNF836, PPP1R15A,
DPY30, GTPBP10, ZFTRAF1, TNFRSF18, UBE2F, ULBP2, TRIP11, C10orf55, YWHAZ, RHPN1, ZNF786, FRK, MRPL20, ZNF462, NOL9, CBX5, TLCD3A, ENO1, URI1, LOC286190, YWHAE, EXOSC4, LY6K, SAXO2, BANP,
SPRYD4, SLFN5, SPAG1, GNA15, DRG2, STOML1, CCNP, SCOC, NFKBIA, PTDSS1, PLEKHG3, AP2S1, BRIX1, NAA15, PLEKHB2, SLC41A2, SOD2, IER3, SACK1G, C19orf33, ENTPD3, ZNF598, FIS1, LAMB3, DCAF13,
STARD3NL, INAVA, FHDC1, ASPH, MAPKAPK5, ENTPD5, TSR1, DEPDC1B, YDJC, CFB, LOC728730, CDC50A, PLOD2, EXT1, TP53BP2, PEX14, ZNF165, ZNF880, USP38, ERRFI1, C19orf12, ZNF841, LLGL1, LRBA, ATP13A2,
IKZF4, HDHD3, GPR68, C8orf76, C1orf122, LOC100133091, PLAU, IRGQ, TPM2, ZHX1, PLAGL2, ZNF578, LAD1, FAM89A, ABCF2, CORO1C, RIDA, FBXL13, PLA2G12A, CFAP96, COMMD5, LACTB2, BMAL2, NIPAL3, CWC25,
LOC100288181, RAD1, SAMD12, NDUFAF6, SGSM2, CAPZA2, TMEM165, FLII, TIMELESS, SLC5A10, VIRMA, DENND11, LCOR, OTUD6B, KLHL2, RDH11, STAT6, ODF2L, ZMPSTE24, MAP2K1, SLC26A4, STRIP2, STYK1, LDAF1, JCAD,
BNIP3, CYC1, LAPTM4B, SLC45A4, CSRNP2, GEM, VEZT, CLTRN, ATAD3A, LOC100506411, CCNE1, GOLM1, VCPIP1, NFATC4, RINL, URGCP-MRPS24, GNPNAT1, CLSTN1, FXR2, CEP72, LRCH4, A1BG, MIR22HG, CLIC2, DGCR11,
KSR1, PRKAA1, LPCAT1, MYO1C, HMGB3, ATP6V1C1, WDR81, CHPF2, SMUG1, CGAS, MOGS, CA11, FUT2BP, SMURF1, GALNT7, STRN, MIR1182, ICAM1, ANKRD13A, RLIG1, GSTCD, MRPS24, PRIMPOL, SH3RF1, TRPV1,
GALM, FHIP1A, ZMIZ2, EPN1, MTAP, MIR4658, TJP2, CNIH1, SMIM5, PITRM1, RINT1, CS, ERCC1, PDE6B, HMGA1, G3BP2, MIR671, TRNP1, JUN, TRIP6, FBXO8, SPRED3, DENND3, PARD6G-AS1, RIN3,
PHKA1, LRRC24, ADAM15, TLCD1, FNIP2, ATP1B1, C1orf159, TMC4, NFXL1, DUSP14, CAMLG, YKT6, BRSK1, PSMB5, SLC45A3, ARFGEF1, GFPT1, ST3GAL1, PAQR3, SLC4A1AP, DTX2, PFKFB3, ZNF185, SLC20A2, PTGES3,
RBM47, CSF1R, KRT7, NACC1, TINF2, DBNL, PBDC1, MSRB1, SLC41A1, TSEN34, PRKCZ, TSC22D4, TSLIG3C, NOC2L, TMEM256-PLSCR3, TMEM187, CDKN2AIP, MRPL33, GPAA1, UBR5, MAST2, LOC148413, DGAT1, TXNRD1, TTYH1,
CNPY2, TMEM132A, PABPC1, KLHL21, SMAGP, LOC646626, RAP1GAP2, AGK, ZNF284, STEAP2, SMARCA5-AS1, TRIM8, FRMD3, KANSL2, HSBP1L1, MERTK, YIPF4, RASGRP3, UXS1, SLC33A2, EPB41L4B, ACSL4, CCDC149, TMEM25, AKAP10,
USO1, GFOD3P, DFFA, LTB, LGMN, TSLIG3A, PLSCR3, FAM219A, TRAF1, MAP7D1, NUP205, STYX, STX12, SHARPIN, ZNF649, SUPT6H, CARD8, SLC25A4, ELOA, POMZP3, ANAPC10, CYCS, METTL27, APOL1, PTGES2,
ZFP36, NOS3, WFDC3, PNPLA8, DNAH12, NDUFB9, GOLPH3, JMJD4, APOE, F3, ANTXR2, YIPF2, NYNRIN, CPD, PLEKHG5, STK3, IFFO2, SARS2, FAM13A, IFT54, INTS11, FUT1, ANKRD52, LARP4, MRPL32,
OSCAR, BCL2A1, RAPGEF2, TARS1, VPS18, HSP90AA1, ATAD3C, KLHL41, LRP10, GCC1, EIF3K, LOC732360, USP53, FZD6, TDG, ESYT1, THAP3, GRINA, FBXO17, SLC11A2, ANKRD39, LYPLA1, ATP6V0E2-AS1, RPS6KA2, NUCB1,
TBXAS1, CCN1, CHMP6, CHRAC1, CASK, TECPR2, PPARD, CENPU, SLC31A2, METTL2B, ATG9B, CARD8-AS1, SRR, ATP6V1H, ATP2C2, ZNF732, CDR2, CAGE1, PHF23, ARL5A, LOC100130093, AFDN, TSC22D2, RAI14, PLEKHA6,
ZNF222, SRM, PALS2, ZNF530, ARMH3, TVP23C-CDRT4, TWNK, SAMD4A, MMD, CNOT4, NOP9, STK11, TRMT61A, ITGA7, CCDC69, DERL1, XRRA1, PSPH, ABCE1, TMEM167B, MIER2, SH2D3A, FASTK, SEMA7A, RPAP3,
PAFAH1B1, ZNF76, LMBRD2, ITGA5, PRKAR1B, LRP12, SPOCD1, PWP2, PHACTR4, EXD2, LRRC47, EPHB2, CDRT4, TMEM106A, SGMS1, ORMDL2, LYN, MIR3198-2, BRD9, SDF4, DCAF4L1, ARHGAP39, ZDHHC16, TONSL, PRPSAP2,
DMPK, LAGE3P1, ZNF282, PTPRH, ACOX1

Low expression (816):
PIGU QDPR KBTBD4 IFT140 PARGP1 CATSPER2P1 ZNF565 LOC100130856 ADAMTS4 SNX1 ENKD1 NRM ANP32AP1 PSPN GDF9 ZBTB26 LPCAT3 FABP3 LOC100507577 RPGR ELP3 ZNF333 HCFC1R1 RBM12 LOC100130219
LRRC46 C20orf144 SNORA71E RTF2 DPM1 PCM1 DNAH7 POGLUT1 BCL2 LRRC23 BCLAF3 TRAF6 DLEU2L PSME3IP1 PKD1L3 RNF5 NDUFS3 SETX LOC100507071 LINC01560 SIAH1 SLC9B2 GLE1 ACTMAP LOC100270804
TCEANC KLF12 NUDT21 LOC100134368 CRBN ADGRG4 PEX11B MEIS1 CRNKL1 LAMB2P1 TLR9 KIAA1614 RNF114 GNRHR2 EFL1 HMG20A LOC728975 NORAD C16orf86 BBS1 GNAS ZNF564 SPG11 ZBTB32 ARL14EP
CSTF1 ING4 TMEM223 PFKFB1 LOC100507283 NLRP9 MIR630 CCDC15 SLC35H1 TNKS TDRD3 AAR2 ZNF768 VPS33B ZNF17 PCBP1-AS1 UBQLN2 CDK5RAP1 WDR5B CNOT7 RHOBTB2 INTS9 ZNF181 ZFP14 RNASEH2A
SNORA65 FGD5-AS1 PMS2P2 PPP6C CCAR2 EPB41L4A HS1BP3 ZNF776 ZRSR2 SNORD36C CAND2 CSTF2T MYBPC3 PIAS1 PRPF38A AAGAB PSMD7 MED4 TTC21A SDHAF2 LOC100506679 CRELD1 CDIPTOSP RARB SAP130
ZNF383 DET1 KNTC1 FUZ GPKOW ZNF33B DDB2 SKIDA1 CEP89 AP1S2 WASHC1 METTL4 ZNF84 UAP1L1 RPL32P3 UXT MORF4L1 PI4KAP2 ZNF337 RRAGB GLB1L DSN1 TEF HNRNPA3 LOC100506472
LSM14A CPNE1 SFSWAP SEC11A RALY RABL2A PDE8B ZBTB6 EIF1AX NSG1 THOC6 IFT172 SRSF6 CRY2 RPAP1 E2F2 HSPB6 B3GNT9 ZNF792 PALB2 CCDC7 ZNF791 COX5A SUSD2 TTLL1
CYB5B PARP16 DHFR2 FAM76B TRIM13 FBXO15 ADNP ZNF248 GUSB SNORD97 CELF6 NPHP3-AS1 ADO XPO7 CFAP61 SNRNP35 KCNRG DCTN6 TTI2 MYH7B S100A1 IFT70B TMEM179B PIBF1 ZNF79
QARS ZNF136 COQ5 EFHC1 ZNF700 CTDSPL2 NDRG3 AKAP7 MAP2K6 SLMO2-ATP5E ATP6V1B2 BIN3 RBM45 DHX35 SNRPB2 RBL2 CALML4 PCNA RBM39 TNFRSF13C SKIC8 MLLT10 WDR41 SIN3A YWHAB
C20orf204 WEE1 TAS2R14 INAFM1 IDH2 ANK1 MTMR9 LOC100507599 SCN1B GNB3 STK4 CFAP58 ZNF699 LSM14B WRN OIP5-AS1 C15orf40 ZNF33A PPIL3 COX6B1 RNF34 KATNIP NLRC3 PET100 DPH3P1
DIS3L PRR14 APOM KCNE2 ARPC4-TTLL3 DNAJC4 NDUFA9 DNAH1 PEDS1-UBE2V1 ZNF689 TYMS UBXN1 COQ8B ZNF567 ATP5F1E LOC100507460 ANAPC5 ZNF566 SNORD24 RAD52 CASC2 PRPS2 GPM6B TCTN2 ZNF322
ARSG PCLAF TRIM35 ITPR2 PAQR4 ABHD13 MAP2K5 C2orf68 ZNF268 MINDY3 TMBIM4 MPIG6B LINC01089 LOC100131691 SAMM50 ZCCHC3 KCNH3 HARBI1 ARL2 PNPLA7 IFT38 COL5A3 DNAAF1 MIR4793 C22orf39
EFCAB7 HIRIP3 PGBD4 TAF4 MKRN2 MEF2B SLC5A2 MIR4750 GRIN2C PDCL VRK3 ARL2-SNX15 TMEM126A FLJ42351 ZNF596 PSMG2 UBE2V1 DTWD1 SCARNA15 TRAPPC2 SENP7 NRIP2 EDC3 LRRC74BNL SCAND2P
ROBO1 PKLR UXT-AS1 TSEN15 COX20 MED19 ATG13 TSPAN7 MDH1 NFATC2IP SNORA62 DYNLRB1 SPATA25 SGF29 LOC100293044 SYCE2 LANCL1 CCT6B NPIPB4 TBC1D15 AMOT GSTA4 TTC31 ZFP64 LOC728715
LINC00652 FAAP24 OSER1 MSL3 PPIP5K1 DNAJC24 MIR573 CABLES2 COX8A ZBTB14 SNX22 LUC7L FANCI ZNF81 COMMD2 PTPN18 TMEM203 ETV2 ROBO3 PPIB TCAP MRPL40 OBI1 PRPF6 ZBTB3
DUT TSHZ1 ANKMY2 COG8 TYMSOS PSMA3-AS1 TMC3 MAK16 AXIN2 CIAO3 ZNF41 TOP2B HNRNPUL2 AMZ2P1 SUPT20H GINS1 MSL3B ZNF548 UBA1 PIGC MRPL46 FAM20A PDIA3P1 ARMC2 RPS27L
EGR2 NPHP3 RMP64 ZNF101 KDM2B PANK2 TMEM258 PXMP2 ACRBP ARIH1 ASF1B ZNF487 VTN LOXL4 LOC645513 CAT RNPC3 LIX1L PLCG1 ADCY10 SNORA55 SPCS2P4 NUDT22 ILK METTL15
TAF6L SMIM26 SYCE1L ERGIC3 DENND4A PRKCSH LOC100130157 ZKSCAN2 ZNF417 DRD4 FOXP3 CDCP2 LIN37 DCAF8 EZH1 STX16 CFDP1 ZBTB34 CNIH2 MACROD2 CNTF NUP214 PAQR6 SMPD3 ENOSF1
EIF4ENIF1 ERICH1 CCDC25 ATG3 MGC16275 HNRNPUL1 CEND1 CNBD2 SARAF SF3B3 RUSF1 SCAI ALKBH2 THAP11 ZNF182 HNRNPUL2-BSCL2 ZMYND10 RBM3 THAP9-AS1 TPSG1 YPEL1 EIF2S2 MRPS11 SLC25A16 CBFA2T2
PCNA-AS1 HSDL1 GORAB UCKL1 LRRC57 PDF LOC389906 TIMM10B ZNF443 MAZ KYAT1 TCF12 COQ9 BRD7 UTP14C CHSY1 POLR2I MAN2B1 NKAIN1 PHAF1 ZNF559 DPH6 RAB11A MRPS22 VPS36
EIF3L SNORD14B FPGT SPATA2 IFT52 ZNF37BP OFD1 ZNF441 POLR2G TUBB1 MDH1B FEM1B CFP PCDHB14 SS18L1 MADD FGF18 CLUL1 LOC100128077 STK4-DT SELENOH KIAA1143 ZBED5 RBMXL1 PRELID3B
PARP11 RAE1 HNRNPA1L2 ZNF446 NPHP3-ACAD11 MRPL35 MN1 FAHD1 LCMT1 PRPF19 NCOA6 POLG ZNF830 ZNF44 ASPRV1 C3orf62 ZNF599 TLN2 LOC642236 SERINC4 RPN2 INTS10 LRTOMT RAB11B-AS1 FMO4
ZNF280D MCTS2 TXNL4B LOC728752 ZNF19 LOC100506538 LOC100507670 NPIPB3 NELFCD CLHC1 RFXAP HYAL3 DIABLO MIR4271 TADA3 UCK1 NSUN3 LOC341056 ASIC3 HAUS1 TCFL5 MIAT POP5 UBE2I IREB2
NRG4 LONRF1 MCPH1 MMUT FZD1 GEMIN8 ZNF555 FAM156A TLCD3B ZXDB TRIM7 ZBTB11 B9D2 ESCO2 ENO3 ZNF260 ZNF674-AS1 CARMIL3 MSANTD2 PCBP1 ZFC3H1 NPIPA2 TIMM23B ZNF263 ZNF200
VPS39 EARS2 SNORD75 LEPROTL1 GCSH TRMT112 CCNB3 ZNF266 SYNC ABCA5 URM1 KANK3 ZNF845 TTI1 ZNF12 APEX2 RORA TMOD4 CD4 PTPN1 TNFRSF6B PGBD2 CCDC121 CEP95 API5
RAB8A CTCF ZNF551 KDM5A USP27X ARB2A WDR11 ALG5 NIPSNAP3A WDPCP ZNF362 SLIT2 LINC00926 CBLB ZCCHC4 CD83 SBF2-AS1 CLP1 PDCD7 SEPTIN1 N4BP2L2 SNORA71B APRG1 INPP5B PTOV1-AS1
BBS2 FANCF ZNF559-ZNF177 PHC1 TCF4 CFAP20DC PMS2P4 SNAP29 FLJ37201 ZNF875 SLC7A6OS SYT2 TECR LOC100129534 RPL23AP53 ZNF302 RAMAC EID1 ZNF420 NDUFA6-DT ZNF624 RTF1 TAF9B TK2 KBTBD7
ALG11 RALGAPB GORASP1 LOC100506083 ZNF24 DPF2 SF3A1 QTRT1 ACO2 NBR2 RNF168 POLR3GL FAM32A ARHGAP1 PAX6 PAAF1 RBM4B SAC3D1 DDX39A BTBD3 TIMM23 WTIP NUCB2 SNORD103A KIF22
TTF1 ZNF805 B3GAT2 PRMT7 ZNF563 ZNF799 USP8 SRRM2-AS1 NODAL ARNT GSK3B LOC100506990 MAP4K2 RWDD2B PHKA2-AS1 TDP2 ZNF557 FAM217B SLC16A6 CD2BP2 HNRNPF NFATC3 MITD1 ADM5 TMLHE
CRTC3 ZNF589 IMPACT CCDC159 CRIPT MAPDA TBCCD1 CCZ1B LOC100287290 ZBTB8A MAN1B1-DT NOTCH4 CLN5 NAA40 TPP1 EIF1B-AS1 SAMD15 PHF14 UCP3 SSC5D DONSON LRRC28 FNDC8 LINC01144 TRAM2-AS1
COA5 GSR LOC100507546 PHYH CEP192 NAPA-AS1 PGBD3 FSIP1 R3HCC1 TMED6 XAB2 EDEM2 AP3M1 CATSPER2 E2F7 EIF3F AMY2B APEH PGLS RBBP7 TERF2IP CNEP1R1 PHB2 NACAD HMBOX1
HEMK1 ATP6AP2 TAB3 ACVR2B-AS1 CYP2D7 LOC100505942 PDHA1 LOC730101 CSTPP1 PDE3B CREBBP MTMR14 UBOX5 GABPB1-IT1 SAXO6 PDS5B UNC119B NUSAP1 REEP4 SET KIF15 LOC100506730 RAD51-AS1 PPP3CC KAT14
VARS2 FERRY3 UBXN8 POP4 RNF144A UBE2L3 MIR611 MORF4L2-AS1 TERF2 NR2C2 TCEA2 CCDC174 GPR19 NPIPA3 DDX19B POTEF

Gene list: NCI-H820
disease: papillary adenocarci- noma (lung primary) (Cell Line Ontology, CLO_0008119)
